GO term: cardiac muscle cell fate commitment
Species: Gallus gallus
Database: Gene Ontology annotations
Description: The commitment of cells to specific cardiac muscle cell fates and their capacity to differentiate into cardiac muscle cells. Cardiac muscle cells are striated muscle cells that are responsible for heart contraction.
Identifier: GO:0060923
Synonyms: cardiomyocyte cell fate commitment; heart muscle cell fate commitment
Parent terms: is a muscle cell fate commitment; is a cardiac cell fate commitment; part of cardiac muscle cell differentiation
Child terms with annotated genes: cardiac pacemaker cell fate commitment (2)
Aspect: biological process
Evidence codes: IEA electronic annotation; ISA sequence alignment

Genes annotated directly (1):
- ATVR1 (serine/threonine-protein kinase receptor): involved in, IEA; ISA PMID:10885742

Further genes annotated to more specific terms (2):
- TBX18 (T-box transcription factor 18)
- TBX5 (T-box 5)
